Organism: Rattus norvegicus
Source: miEAA, GO Annotations indirect mature

microRNAs (4):
rno-miR-30a-5p, rno-let-7a-5p, rno-miR-1-3p, rno-miR-181d-3p

microRNA set: mitochondrion-endoplasmic reticulum membrane tethering (GO:1990456)
